proton-transporting V-type ATPase complex
Bos taurus, Gene Ontology annotations

A proton-transporting two-sector ATPase complex that couples ATP hydrolysis to the transport of protons across a concentration gradient. The resulting transmembrane electrochemical potential of H+ is used to drive a variety of (i) secondary active transport systems via H+-dependent symporters and antiporters and (ii) channel-mediated transport systems. The complex comprises a membrane sector (V0) that carries out proton transport and a cytoplasmic compartment sector (V1) that catalyzes ATP hydrolysis. V-type ATPases are found in the membranes of organelles such as vacuoles, endosomes, and lysosomes, and in the plasma membrane.

Identifier: GO:0033176
Synonyms: hydrogen-translocating V-type ATPase complex
Parent terms: is a proton-transporting two-sector ATPase complex; is a cation-transporting ATPase complex; is a ATPase complex
Child terms with annotated genes: vacuolar proton-transporting V-type ATPase complex (27); proton-transporting V-type ATPase, V0 domain (13); proton-transporting V-type ATPase, V1 domain (14); plasma membrane proton-transporting V-type ATPase complex (2)
Aspect: cellular component
Evidence codes: IBA biological aspect of ancestor; IEA electronic annotation

Genes annotated directly (2):
- ATP6V1D (ATPase H+ transporting V1 subunit D): part of, IEA; IBA
- ATP6AP1 (ATPase H+ transporting accessory protein 1): part of, IBA

Genes annotated directly: part of, IEA (4):
- ATP6V0B (ATPase H+ transporting V0 subunit b)
- ATP6V0D1 (ATPase H+ transporting V0 subunit d1)
- ATP6V1C1 (ATPase H+ transporting V1 subunit C1)
- ATP6V1G1 (ATPase H+ transporting V1 subunit G1)

Further genes annotated to more specific terms (24):
- ATP6AP2 (ATPase H+ transporting accessory protein 2)
- ATP6V0A1 (ATPase H+ transporting V0 subunit a1)
- ATP6V0A2 (ATPase H+ transporting V0 subunit a2)
- ATP6V0A4 (ATPase H+ transporting V0 subunit a4)
- ATP6V0C (ATPase H+ transporting V0 subunit c)
- ATP6V0D2 (ATPase H+ transporting V0 subunit d2)
- ATP6V0E1 (ATPase H+ transporting V0 subunit e1)
- ATP6V0E2 (ATPase H+ transporting V0 subunit e2)
- ATP6V1A (ATPase H+ transporting V1 subunit A)
- ATP6V1B1 (ATPase H+ transporting V1 subunit B1)
- ATP6V1B2 (ATPase H+ transporting V1 subunit B2)
- ATP6V1C2 (ATPase H+ transporting V1 subunit C2)
- ATP6V1E1 (ATPase H+ transporting V1 subunit E1)
- ATP6V1E2 (ATPase H+ transporting V1 subunit E2)
- ATP6V1F (ATPase H+ transporting V1 subunit F)
- ATP6V1G2 (ATPase H+ transporting V1 subunit G2)
- ATP6V1G3 (ATPase H+ transporting V1 subunit G3)
- ATP6V1H (ATPase H+ transporting V1 subunit H)
- G3MZB6
- LOC101905465 (V-type proton ATPase subunit e 1-like)
- RNASEK (ribonuclease K)
- SPAAR (small regulatory polypeptide of amino acid response)
- TCIRG1 (T cell immune regulator 1, ATPase H+ transporting V0 subunit a3)
- VMA22 (vacuolar ATPase assembly factor VMA22)
